Organism: Homo sapiens
Source: Harmonizome dataset DisGeNET Gene-Disease Associations
Set type: disease
Association: gene-disease associations curated from genetic association studies
Measurement: genetic association by data aggregation from genome-wide association and other genetic association studies

Genes (240):
A2M ABCA1 ABCA7 ABCB6 ACE ACHE ACOT7 ACTB ACTBL2 ACTG1 ACTG2 ADAM10 ADAP1 AEBP1 AGER AGT AGTR1 AHSA1 AIF1 AIM2 AIMP2 AKR1C4 AKT1 ALB ALOX5
APBA2 APBB1 APBB2 APMAP APOE APP AQP4 ATM BACE1 BACE2 BCHE BDNF BGN C1D C1R C9orf72 CASP3 CAST CCL2 CCND1 CD70 CDK1 CEBPD CETN1 CETP
CGA CHAT CHGA CHMP2B CHRNA4 CLU COL25A1 CREBBP CRK CRP CST3 CTF1 CTSD CTSK CTSZ CYP27A1 CYP46A1 DAD1 DCN DSCAM ECRG4 EIF2AK2 EIF4E ENO2 FGF1
FHL5 FOLH1 FPR2 FSIP1 GAP43 GFAP GLP1R GLUL GNAI1 GPC1 GPI GRAP2 GRIN1 GRN GSAP HDAC9 HMOX1 HOOK1 HOOK2 HOOK3 HPGDS HPSE HPSE2 HSD17B10 HSPB1
HSPB2 HSPB3 HSPB6 HSPB8 HTT ICAM1 IDE IGF2 IGFALS IL10 IL13 IL1A IL1B IL2 IL4 IL6 ITM2B KNG1 LIF LOX LPL LRP1 LRP8 MAOB MAP2
MAPK1 MAPK14 MAPK8 MAPK9 MAPT MELTF METAP2 MME MMRN1 MPO MT3 MTOR MX1 NDFIP1 NDRG2 NEU1 NLRP1 NLRP3 NOLC1 NRDC NRGN NTN1 OGA OLR1 OPN1LW
P2RX7 PABPC4 PAEP PAG1 PCBP4 PDC PDGFRB PIK3CA PIK3CB PIK3CD PIK3CG PIK3R3 POLD1 POLDIP2 POTEM PPARA PPARGC1A PPP1R1A PRNP PSEN1 PSEN2 PTEN PTGDR PTGDS PZP
RAB3A RAB3GAP1 RBL2 REEP5 RMDN1 RMDN2 RMDN3 RNF19A RTN1 RTN3 RUNX1T1 S100A1 S100A6 S100A9 S100B SCARB1 SDF4 SEPTIN1 SEPTIN2 SERPINA3 SEZ6L2 SFRP1 SH2B1 SIRT1 SLC25A1
SLC30A3 SLC33A1 SNCA SNCB SNCG SOD1 SORL1 SORT1 SRPX STK16 SUCLA2 SYBU SYN1 SYP SYPL2 TAOK2 TARDBP TCL1B TDO2 TFDP1 TGFB1 TGFB2 TLR3 TLR4 TMEM106B
TMEM176B TMEM230 TNF TPH2 TREM1 TREM2 TRPC1 TSHZ1 TTR UBB USF1 VCP WNK1 XK XPNPEP1

Gene set: Senile Plaques
Link: https://www.disgenet.org/browser/0/1/0/C0333463
